GO term: acrosome reaction
Species: Macaca mulatta
Database: Gene Ontology annotations
Description: The discharge, by sperm, of a single, anterior secretory granule following the sperm's attachment to the zona pellucida of the oocyte. The process begins with the fusion of the outer acrosomal membrane with the sperm plasma membrane and ends with the exocytosis of the acrosomal contents into the zona pellucida.
Identifier: GO:0007340
Parent terms: is a reproductive process; part of single fertilization
Child terms with annotated genes: acrosomal vesicle exocytosis (5)
Aspect: biological process
Evidence codes: IBA biological aspect of ancestor; IEA electronic annotation

Genes annotated directly (8):
- ABHD2 (abhydrolase domain containing 2, acylglycerol lipase): involved in, IEA
- PRND (prion like protein doppel): involved in, IEA
- IFTAP (intraflagellar transport associated protein): involved in, IBA
- ACR (acrosin): involved in, IBA; IEA
- TNP2 (transition protein 2): involved in, IBA
- TRIM36 (tripartite motif containing 36): involved in, IBA
- ADCY3 (adenylate cyclase 3): involved in, IEA
- SPESP1 (sperm equatorial segment protein 1): involved in, IBA; IEA

Further genes annotated to more specific terms (5):
- RIMS1 (regulating synaptic membrane exocytosis 1)
- EQTN (equatorin)
- SYT6 (synaptotagmin 6)
- RAB3A (RAB3A, member RAS oncogene family)
- ZP4 (zona pellucida glycoprotein 4)
